Organism: Caenorhabditis elegans
Source: WormEnrichr library Coexpression Predicted GO Molecular Function 2018
Set type: genes predicted for the term from their co-expression with genes already linked to it

Genes (139):
aap-1, abi-1, air-1, aka-1, ani-2, ani-3, apc-1, ari-1.4, athp-2, atx-3, C17G10.1, C27D9.1, cas-2, cdc-25.1, cdc-7, cdk-11.1, cec-10, cep-1, chl-1, cku-70, clk-2, cpb-3, cpna-3, cyb-2.2, daf-18,
dna-2, dog-1, drp-1, drsh-1, dscc-1, dut-1, dvc-1, edc-3, ego-1, eif-2A, eri-1, erl-1, exo-1, exo-3, F40F8.11, F44B9.8, F52B5.2, F52C6.3, F55A11.4, F56D2.2, fan-1, fbf-1, fem-2, fsn-1, gla-3,
gld-3, glh-2, glh-3, glp-1, hda-6, him-1, him-18, him-3, him-6, hira-1, hop-1, hpr-17, ima-1, ima-2, inx-14, inx-22, ipla-3, K12D12.5, klp-19, lex-1, marc-3, mcm-10, mes-1, mes-4, met-2,
mex-5, mex-6, mig-5, mre-11, msh-2, msh-5, msh-6, mut-7, nfx-1, nish-1, nmy-2, npp-10, npp-14, nse-1, oma-2, orc-1, pash-1, pgap-1, pgs-1, plk-1, pold-1, pole-1, polh-1, polq-1, pos-1,
puf-6, puf-7, puf-8, rad-51, rcor-1, rde-4, rga-3, rnp-8, rpb-3, rtel-1, samp-1, scc-1, sep-1, sin-3, skpt-1, smgl-2, snpc-1.1, snpc-1.2, spd-2, spn-4, such-1, T12C9.7, T16G12.6, tbc-2, tbp-1,
tdpt-1, tim-1, ufd-3, usp-46, usp28, wago-1, wdr-4, wee-1.3, wrn-1, xpf-1, ythc-2, zipt-7.1, ZK973.1, zyg-11

Set: endodeoxyribonuclease activity (GO:0004520)
